Gene set: NCIH1836
Species: Homo sapiens
Database: Harmonizome dataset CCLE Cell Line Gene Expression Profiles
Description: disease: carcinoma; classic small cell lung cancer (Cell Line Ontology, CLO_0008022)
Set type: cell line
Association: gene-cell line associations by differential expression of gene across cell lines
Measurement: gene expression by microarray

High expression (605):
AIRIM, ARHGEF7, ANAPC4, CDCA8, CACNA1A, SCN2A, LOC100507353, PRELID3A, SLX4IP, VPS16, ZNF133, PLEKHJ1, ZNF77, FBXL15, ZDHHC1, LAMTOR3, LOC100129617, ZNF334, LOC100287015, LOC100505912, NT5C1B, TMEM255B, TLE5, CTPS1, SLC2A12,
MRPS26, RBBP9, CMIP, SLC36A4, GALNT8, HECTD4, SCN3A, UQCC6, TRMT9B, RHBDL3, LYG2, FREM3, ZACN, IL17A, PON1, AURKC, GALR1, CC2D1A, NABP2, MBD3, DCAF16, HSD17B6, MPND, DDX11, MED16,
CERS4, SGTA, NMNAT3, DNAL1, LOC100506858, IL17B, PABPC4, DHPS, TAC3, DEFA5, UPF3A, RNF32-DT, HFM1, SCNN1A, RNF186, WSB2, GPR6, DOHH, LOC100506730, NARS2, DCUN1D2, TPPP3, CNTNAP2, PCED1A, TECRL,
CSTPP1, GCK, MFSD2A, SLC38A11, LOC100499489, SPATA33, RYR2, ZNF358, MTMR7, FZD9, DPP10, ZNF503-AS2, PPIE, CAP1, CORIN, FBLN7, MATCAP1, TIMELESS, CSMD2, ZSWIM5, STX19, UQCR11, RTBDN, TSPEAR, MS4A15,
MYCL, INSYN2A, SOX1, OAZ1, INSM1, RGL3, POLR3F, PPT1, PROX1, RASSF6, NDUFA11, CFAP298, INPPL1, AVIL, PIN4, PET117, RAB11B, MYLK-AS1, IQCC, YJU2B, MCM8, WDR83OS, INSL6, AKAIN1, TAPT1,
LOC100506851, DNAJC28, CDK2AP1, PACRGL, MYL6B, NEB, DAGLA, ZNF554, SLC25A14, STK33, ATG4D, ALMS1, PRDX2, LIN52, KLHL41, ACYP1, TRIT1, KIF19, LCORL, KRABD2, ZNF653, FRMPD1, NUP58, PLEKHB1, MS4A8,
ESPL1, PLCB1, SELENOW, SLC35A5, RSRC2, PKD2L1, MAST1, LIN7A, DANCR, AMN1, ZNF664, NR2F1, GADD45G, MRPL54, BRME1, SLC9A3-OT1, RBFOX1, ATP4B, CER1, FDX2, SRL, STXBP5L, USHBP1, SRSF7, SAFB2,
TIGD3, LIPE, IGSF10, ZNF561, SPATA6, GAD2, RAB3IP, MAP2K7, NPTX1, CHD6, FIG4, NAPB, PIN1, MAPK8IP1, LOC113230, ZNF266, ADAMTS14, MMP26, TUBA3C, ZNF81, TMEM181, HSBP1, KSR2, EXTL3, ZNF324,
C8orf82, MARCHF6, PCNA, KCNA1, EIF2B1, MTMR9, HABP2, DNALI1, KCNAB3, CXXC4, CASTOR3P, NDUFA7, MYO3A, IL23A, SYN2, CNTNAP5, STK36, NELL1, SMC1A, CBFA2T2, ZNF713, RIMS2, KLHL2, GABARAP, JHY,
MTRFR, HOXB5, ZBED11, LYRM2, WDR19, DDX39A, MARK1, NPFFR2, PARD6A, SPAG16, GHRH, PLA2G12A, RANBP3, TAGLN3, CAMK2N2, C9orf72, ZNF706, TRO, MRPL1, PTRHD1, SPPL2B, TARDBP, ZNF740, TNPO2, NEUROG3,
ANKRD18A, RFX1, TTLL5, CCKBR, POLR2E, PHOSPHO2, RNF183, CEP72, GABRR3, BMP8B, SYT1, NCDN, TDH, CCDC40, AKAP8L, PAN2, PABIR2, REV3L, CEP15, PLEKHG4B, AKR7A2, NPPA, RPAIN, PAK5, SDR39U1,
ZBTB8B, MUM1, SMOC2, ATP8A2, BBS9, SSX3, PGAP1, UTRN, ENOPH1, XCL1, AADACL2, KCNK10, UQCC2, CACTIN, LRP2BP, RALYL, ING1, SH3GL2, FZR1, MCRS1, CFAP61, RASL11B, KCNF1, SMIM26, LRRC75A,
ASCL1, DACH2, OTULINL, TOX3, RETNLB, NEBL, HES6, JAM3, ZIC5, DDC, PCM1, TTLL7, ACSS3, KCNMB2, TCEAL1, A1BG, ZNF223, LRBA, ING4, CDKN2B-AS1, SNHG14, IGSF9, EPC2, ITIH3, CST1,
TXNDC16, XKR6, LRP4, TTC3, GNA11, UBE2QL1, WNT16, NFYB, C2orf15, FSD1, KLHDC3, HECTD2, EYA1, MACF1, POMT2, LOC100130856, ITPK1-AS1, RIC8B, SLC25A33, AMPH, CRNKL1, ZNF620, AFG3L1P, CKM, ZNF700,
COMMD5, ZNF57, NSUN7, DGKB, UGT2B4, ANAPC7, GRP, FRAS1, FZD3, SHC2, ENPP4, SMG9, DSCAM, ZBTB45, SAXO5, SLIT2-IT1, ATP8A1, KLHL32, CABS1, ENY2, CRLS1, GET3, P2RY14, ISL1, ELAVL1,
FKBP6, MZF1, RAB36, SST, BEST3, MUC6, REPIN1, RCAN2, CEP250, CNTN6, VENTXP1, PIAS3, GRIA4, TOP3A, ZXDC, MIER2, TOPBP1, KCNH8, ZIC2, ARL3, MOV10L1, TMEM230, FUT9, GZF1, MIAT,
MAU2, EDRF1, ENHO, HDAC6, CARS2, FIZ1, LDB3, ZNF219, BTBD17, SLIT2, NTF3, TMEM108, FAM161A, LOC145837, MARCHF11, LANCL2, A1BG-AS1, CDC34, SLC35H1, MYF5, C1QB, VPS52, MCOLN1, CLUL1, SCGN,
TECTA, RXFP1, DBH, PET100, SYT17, GUSBP5, KIF1A, SUCNR1, TRA2B, DISP1, DTX3, DEFA6, TUBGCP3, KPTN, C1orf122, SPAG6, PMFBP1, PCDHB10, CEP112, SPICE1, SLC35F4, SETD6, STK32C, MDGA2, FAM167A-AS1,
ZC3H10, TMSB15A, SLC12A5, PROM1, CA6, BICDL1, NAXD, CEP41, ADD2, TRMT6, TSHZ2, SUMO1, PFKFB2, RNASEH2A, NCOA1, NRSN1, ADAMTSL2, MEOX2, BEX1, KIF5C, DYDC2, LOC100506098, ZNF235, AHI1, NDUFB7,
PCSK2, ZNF343, ZNF10, MUC15, CDK10, TMEM145, C1QTNF3, AKAP5, MORN3, CCDC14, KCNH6, KLK12, ZBTB11, PIMREG, FAAH2, PACRG, NOVA1, ARMCX4, MED14, PNMA1, TMEM259, JAKMIP1, NCAPD3, GLOD5, INPP5K,
CSNK1G2, DNASE2, POLR2K, SNAP25, CTXN1, SYN1, CTNNA2, NECAB3, DUSP26, RAPGEF4, PVALB, CYP2E1, ARG2, ICA1L, PCSK1, NOL4, WDFY3-AS2, LINC00305, TCEAL2, DYRK1B, CRACDL, DMPK, NKAIN2, VPS37C, CABP7,
DMTF1, NRTN, CDK5R2, DCAF13, PRR19, CDKN2D, RIPPLY3, SLC68A1, TLE2, MADD, LSM7, SEC23B, MTERF2, ZFR2, EML5, ST8SIA5, DLL3, PIP4P1, ZMYM3, PAQR8, STK11IP, CISD2, OR51E1, UNC80, LYSET,
MBD6, SNCAIP, TDRD6, EMC10, MMP11, MTIF3, METTL4, LRPAP1, OR1A1, FBXO9, ITFG2, LOC100506530, LAMP1, ABHD8, DNMT1, FBXO43, LIFR, IFNA8, ENTPD2, INS, FAM184B, PPP2CB, INSM2, DKK2, CEL,
MTURN, LNX1, PAN3, CCNE2, ATP11A, MANEAL, C2CD4C, LOC90834, SRD5A1, MTF1, LGI2, CRISP2, KIDINS220, TMEM121B, REC8, PCP4, ZNF132, NPFF, NRDE2, SYP, U2AF2, ZNF335, ACTR10, CIMIP2C, IRX2,
ALDH5A1, ADGRL3, C19orf25, RBPJ, KCTD16

Low expression (409):
RWDD3, CSNK1A1, CSN2, EEF2K, OR7A5, GPM6A, LOC100130100, MPP3, LDHAL6B, ZNHIT6, NECTIN3-AS1, SLC26A2, FUT8, C4orf33, MYBPC1, CANX, SNUPN, ATXN7L1, SLC13A5, PLVAP, MAT2B, FEZ2, MROH2A, RGS10, ACSF2,
MMP20, IQSEC1, SLC7A6, LRCH1, MALRD1, CA7, ANKS6, EGFLAM-AS2, ESAM, CPN2, SHISA5, FER1L4, YIF1B, HPS1, LINC01590, CREG1, LOC100128653, BCL10, PSG1, GZMA, CHST9, SLC22A2, PIEZO1, MYO1F, ADGRB2,
ADGRE5, SMOX, LHX9, RTCA, PSMD14, NEAT1, TRABD2A, APOBEC3F, UQCRC2, LOC285768, S100A10, CD3E, PABIR1, TNFRSF10B, FBXO4, SP110, HPD, TLN2, ABCC1, ATG7, KRTAP9-4, MPG, GRHL3, GNG2, DESI1,
LOC100505564, MYC, C1orf53, MICALL1, ASMTL, REX1BD, B3GLCT, LOC388692, ATP1A1, GPR3, SNED1, TDO2, PLPPR5, P2RX6, GYG1, SERPINB8, GPR37L1, KLHDC7A, DENND1B, LOC286083, AHR, STK17A, CIB1, PSG4, DEFB129,
COPS2, KCNIP1, LHX3, NOL9, ADCY3, OTUD1, ALPP, KCNA2, GSTO1, TULP2, BLK, MOB3C, GCGR, HVCN1, PLPP7, SUCLG2, REC114, MST1, C2CD2, PCDHGA9, NME4, OSR1, AZGP1P1, CDC14C, TGIF2,
IL6ST, ARG1, ZYX, H6PD, GPR146, ATP13A5, SLC35D1, ADPRH, KLHL21, CDC42EP1, CD58, PTPRJ, FLYWCH1, PELO, HECW1, GSDMD, CIMAP2, MGC15885, LINC00477, HADHA, CLINT1, ANKRD55, PPP1R2C, NANS, TERB1,
NQO2, LOC100129104, SLC67A1, MGMT, SLC26A3, AMER1, HADHB, XYLT2, GAPVD1, NADK2, HMG20A, NMNAT1, ANKRD40CL, EVC, UCMA, SPNS3, SMAD3, UPP1, LATS2, COL23A1, HBB, GLUD1, CAT, KERA, LRRC32,
CLEC4F, ISG15, HOXA-AS2, TMEM220, PGC, COL27A1, BABAM2, PCTP, CEACAM19, TM4SF18, GJB3, CLSTN1, SPRED2, TMED3, IFNA10, MRGBP, FCRLB, SPCS3, NR1D1, ERGIC1, TRIM5, S100G, LRRC37A5P, RHBDF1, KIF13A,
SNX18, FLG2, CDC23, RAP1A, ENGASE, TRIP6, ESM1, GAS8-AS1, HAPSTR1, MAP2K3, MYADM, RPH3A, TMEM120A, NXPE4, MYH9, CFAP221, HLA-C, TTC23, PLSCR2, P2RX5, ARHGAP10, ENDOD1, ERMARD, H2AC15, LGALS4,
HORMAD2, RBMS1, CCDC102A, FAM114A2, SPATA31D1, INF2, ARSI, BEGAIN, ZCCHC9, PRDX6, CPXCR1, TBC1D9B, TPRXL, FAH, STK26, SPP2, MMP12, CEACAM4, HLA-E, KCTD11, FPR1, FEM1B, CNDP1, PROK1, CCR4,
TTC1, TSC22D3, NCF4, TTTY10, GPR107, MAP4, RMDN3, RGS1, AVPR1B, ARHGAP18, GMIP, CD99, FEM1C, SEC24A, CRX, SLC47A2, ARSB, CBX3P2, LOC100506526, RGS19, RYR1, ABHD15, OR2W1, GADD45A, ARID5A,
NEIL2, GAS1, BCL9L, ETF1, CHI3L2, RARA, TNFSF14, TFAP2D, SEL1L2, LASP1, RNASE3, EDEM1, ASB7, ADPGK, AGBL3, NDUFAF1, MT4, BARHL1, SPRR4, PIGK, LINC00460, ALOX12B, LMTK1, PRMT7, STK10,
RIPK2, NAT10, G3BP1, ZFP36L1, KCTD1, TRIM14, TERB2, BET1, CRAT, SURF4, SFT2D1, ADGRF5, DECR2, CIMAP1D, NAB2, HACD1, DAZL, RUSF1, IL1RAP, ERBB2, MIR23AHG, LGALS8, SPATA20, KIF1C, TRPC7,
PM20D1, ABCB1, ZMAT5, MPZL1, HYCC1, TRAF3, ELK4, CYP4V2, SPATA1, NOB1, FKBP15, FKBP5, FAM43B, LOC400548, CNP, GARIN3, NRIP1, PCDH20, PLA2G15, MIXL1, DRAM1, TMEM63A, XRCC4, SRXN1, ATP5PB,
LOC100130548, CDR2, TNFRSF17, UCHL5, NAA80, MITF, SEC23A, SLC26A7, PARN, FOSB, LOC400794, CPNE4, TNIP1, HOXA2, ZC3H7B, NMD3, FXN, IVL, BHLHE41, FAT1, DDT, SEPTIN6, ABO, LINC00158, DUSP14,
LINC02877, MLKL, HOXA1, POLR1F, CDK6, SNX33, PRSS12, RBM43, RGS13, LRRC15, RAB37, C3orf36, LINC00113, PPP2CA, MALT1, TMEM190, SLC35F2, ORM1, PKD1L1-AS1, PML, TIMP1, TRAJ41, GALNT1, NCOA4, FAM170A,
ABCC9, RPL23, ATL2, SDC3, RALGPS2, MXRA8, ZNRF4, PPP1R3D, CAB39
